Relations of Homo sapiens ERLEC1 in curated interaction databases, through Pathway Commons

ERLEC1 interacts with ALDH1A2 (BioGRID) [PMID 33961781]; ARHGEF12 (BioGRID) [PMID 33961781]; ASGR2 (BioGRID) [PMID 21062743, 21917589]; ASIC4 (BioGRID) [PMID 33961781]; ATF6 (IntAct/BioGRID) [PMID 26186194, 28514442, 33961781]; ATF6B (IntAct/BioGRID) [PMID 26186194, 28514442, 33961781]; ATP1B4 (BioGRID) [PMID 33961781]; B3GNT2 (BioGRID) [PMID 33961781]; B3GNT3 (BioGRID) [PMID 33961781]; B4GALT3 (BioGRID) [PMID 33961781]; BCAS2 (BioGRID) [PMID 33961781]; C4BPB (BioGRID) [PMID 33961781]; CALML3 (BioGRID) [PMID 33961781]; CDC5L (BioGRID) [PMID 33961781]; CDK12 (BioGRID) [PMID 33961781]; CGA (BioGRID) [PMID 33961781]; CGN (BioGRID) [PMID 33961781]; CHST8 (BioGRID) [PMID 33961781]; CLEC2B (BioGRID) [PMID 33961781]; CLEC2D (BioGRID) [PMID 33961781]; CLEC4E (BioGRID) [PMID 34709727]; CLN5 (BioGRID) [PMID 26186194]; CNTNAP3 (IntAct/BioGRID) [PMID 26186194, 28514442, 33961781]; CPVL (IntAct/BioGRID) [PMID 22119785]; CREB3 (BioGRID) [PMID 33961781].
ERLEC1 interacts with CST9L (BioGRID) [PMID 33961781]; CUEDC1 (BioGRID) [PMID 33961781]; DDX46 (BioGRID) [PMID 33961781]; DERL2 (IntAct/BioGRID) [PMID 22119785]; DIDO1 (BioGRID) [PMID 33961781]; DOCK7 (BioGRID) [PMID 33961781]; EDEM1 (BioGRID) [PMID 32423001]; EDEM3 (BioGRID) [PMID 28366632]; EMILIN3 (BioGRID) [PMID 26186194]; FAM20C (BioGRID) [PMID 32149426]; FAM8A1 (IntAct/BioGRID) [PMID 22119785]; FBXL4 (BioGRID) [PMID 24035498]; FBXO34 (BioGRID) [PMID 33961781]; FBXO6 (BioGRID) [PMID 22268729, 32409323]; FKBP7 (BioGRID) [PMID 33961781]; FOXRED2 (IntAct/BioGRID) [PMID 22119785, 33961781]; GDF11 (BioGRID) [PMID 26186194]; GH1 (IntAct) [PMID 17353931]; GXYLT1 (BioGRID) [PMID 33961781]; HSP90B1 (BioGRID) [PMID 18264092]; HSPA5 (BioGRID) [PMID 18264092, 21118962]; IGF1R (IntAct/BioGRID) [PMID 35384245]; IGH (BioGRID) [PMID 33961781]; KLK5 (BioGRID) [PMID 33961781]; LIMA1 (BioGRID) [PMID 33961781].
ERLEC1 interacts with LIPG (BioGRID) [PMID 33961781]; LMBR1L (BioGRID) [PMID 31073040]; LMO7 (BioGRID) [PMID 33961781]; LRCH3 (BioGRID) [PMID 33961781]; MARCHF4 (BioGRID) [PMID 32614325]; MICA (IntAct/BioGRID) [PMID 26186194, 28514442, 33961781]; MISP (BioGRID) [PMID 33961781]; MPRIP (BioGRID) [PMID 33961781]; MRPL24 (BioGRID) [PMID 22939629]; MRPL52 (BioGRID) [PMID 22939629]; MYO1D (BioGRID) [PMID 33961781]; MYO5B (BioGRID) [PMID 33961781]; MYO5C (BioGRID) [PMID 33961781]; NAAA (BioGRID) [PMID 33961781]; NEK4 (IntAct/BioGRID) [PMID 25798074]; NPC1 (BioGRID) [PMID 33144569]; NYX (BioGRID) [PMID 33961781]; OS9 (IntAct/BioGRID) [PMID 21118962, 22119785]; P2RY6 (IntAct/BioGRID) [PMID 30833792]; PEX5 (BioGRID) [PMID 33961781]; PIGT (BioGRID) [PMID 26344197]; PLD3 (BioGRID) [PMID 35007762]; PLD4 (BioGRID) [PMID 35007762]; PLD6 (BioGRID) [PMID 35007762]; PPP1R10 (BioGRID) [PMID 33961781].
ERLEC1 interacts with PPP1R12A (BioGRID) [PMID 33961781]; PPT1 (BioGRID) [PMID 33961781]; PRKCSH (BioGRID) [PMID 26344197]; PRKN (BioGRID) [PMID 35256949]; PRNP (BioGRID) [PMID 36543142]; PRPF40A (BioGRID) [PMID 33961781]; PRRC2A (BioGRID) [PMID 33961781]; PRRC2C (BioGRID) [PMID 33961781]; PTPRO (BioGRID) [PMID 27432908, 28675297]; RAI14 (BioGRID) [PMID 33961781]; RBBP6 (BioGRID) [PMID 33961781]; RIGI (BioGRID) [PMID 32513696]; RNF123 (BioGRID) [PMID 29676528]; SAFB (BioGRID) [PMID 33961781]; SCARA3 (BioGRID) [PMID 33961781]; SEL1L (IntAct/BioGRID) [PMID 18264092, 22119785, 23356641, 29496332]; SEMA4A (BioGRID) [PMID 33961781]; SERPINA1 (BioGRID) [PMID 18264092, 19917667, 23356641]; SFSWAP (BioGRID) [PMID 33961781]; SLC15A3 (IntAct/BioGRID) [PMID 30833792]; SLC27A3 (IntAct/BioGRID) [PMID 22119785]; SLTM (BioGRID) [PMID 33961781]; SMPD1 (BioGRID) [PMID 33961781]; SPATS2 (BioGRID) [PMID 33961781]; SPECC1L (BioGRID) [PMID 33961781].
ERLEC1 interacts with SPRING1 (BioGRID) [PMID 33961781]; ST3GAL1 (BioGRID) [PMID 33961781]; STK11 (IntAct/BioGRID) [PMID 25640309]; SVIL (BioGRID) [PMID 33961781]; SYVN1 (IntAct/BioGRID) [PMID 18264092, 22119785, 32614325]; TCIRG1 (BioGRID) [PMID 22939629]; TCTN1 (IntAct/BioGRID) [PMID 26638075]; TGOLN2 (BioGRID) [PMID 35696571]; TJP1 (BioGRID) [PMID 33961781]; TMEM106B (BioGRID) [PMID 33545068]; TMOD1 (BioGRID) [PMID 33961781]; TMPRSS11B (BioGRID) [PMID 34709727]; TMPRSS2 (BioGRID) [PMID 34709727]; TMPRSS4 (BioGRID) [PMID 34709727]; TNFRSF1A (IntAct) [PMID 14743216]; TPST2 (BioGRID) [PMID 33961781]; TRAV20 (BioGRID) [PMID 33961781]; TRIM67 (BioGRID) [PMID 36215168]; TRIOBP (BioGRID) [PMID 33961781]; UBE2G2 (IntAct/BioGRID) [PMID 22119785]; UBE2J1 (IntAct/BioGRID) [PMID 22119785]; UNC93B1 (IntAct/BioGRID) [PMID 30833792]; UTP14A (BioGRID) [PMID 33961781]; YES1 (BioGRID) [PMID 33961781]; ZC3H4 (BioGRID) [PMID 33961781].
ERLEC1 interacts with ZRANB1 (BioGRID) [PMID 35944360].
ERLEC1 is in a complex with AUP1 (CORUM) [PMID 28411238]; BSG (CORUM) [PMID 28411238]; DERL2 (CORUM) [PMID 28411238]; ERLIN2 (CORUM) [PMID 28411238]; FAF2 (CORUM) [PMID 28411238]; FAM8A1 (CORUM) [PMID 28411238]; HSP90B1 (CORUM) [PMID 28411238]; HSPA5 (CORUM) [PMID 28411238]; OS9 (CORUM) [PMID 28411238]; SEL1L (CORUM) [PMID 28411238]; SYVN1 (CORUM) [PMID 28411238]; UBE2J1 (CORUM) [PMID 28411238].